Robinow syndrome
Caenorhabditis elegans, Alliance of Genome Resources disease annotations

A syndrome characterized by mild to moderate short stature due to growth delays after birth, distinctive craniofacial abnormalities, skeletal malformations and genital abnormalities.

Identifier: DOID:0060254
Synonyms: acral dysostosis with facial and genital abnormalities; autosomal dominant Robinow syndrome; fetal face syndrome; mesomelic dwarfism-small genitalia syndrome; Robinow dwarfism; Robinow-Silverman-Smith syndrome
Parent terms: is a autosomal genetic disease; is a syndrome; is a Urogenital Abnormalities; is a Congenital Limb Deformities; is a Dwarfism; is a Craniofacial Abnormalities
Child terms with annotated genes: autosomal recessive Robinow syndrome (2); autosomal dominant Robinow syndrome 2 (3); autosomal dominant Robinow syndrome 1 (1); autosomal dominant Robinow syndrome 3 (3); autosomal recessive Robinow syndrome 2 (1)
Evidence codes: IEA electronic annotation

Associated genes (1):
- cwn-2 (Protein Wnt-2): implicated via orthology, IEA based on Wnt5a (Mmu)

Further genes annotated to more specific terms (6):
- cam-1 (Tyrosine-protein kinase receptor cam-1)
- dsh-1 (DiSHevelled related)
- dsh-2 (DiSHevelled related)
- mig-5 (Segment polarity protein dishevelled homolog mig-5)
- prkl-1 (LIM zinc-binding domain-containing protein)
- trx-5 (Thioredoxin domain-containing protein)
